Organism: Homo sapiens
Source: Enrichr library ARCHS4 TFs Coexp
Set type: genes whose expression correlates most with the named gene across public RNA-seq samples
Resource: http://amp.pharm.mssm.edu/archs4

Genes (299):
AACS, AC005336.5, AC008686.1, AC009967.3, AC012454.4, AC013474.4, AC019109.1, AC027612.3, AC073065.3, AC074019.2, AC105342.1, AC110926.4, AC118758.1, AC245100.1, ACBD7, ACTG1P9, ADAMTS4, ADAMTSL3, ADGRD2, AGO3, AL353898.1, ALG14, AMFR, AP003068.18, AP4S1,
APOOL, ARGFXP1, ARL17B, ASB11, ASB3, BCAS4, BEND3P3, BNC1, BNIP3P28, BTBD7P1, C1orf167, C2orf81, C2orf92, C4orf36, CA5A, CACNA1A, CARD14, CCDC144A, CCL16, CCN6, CCNB3P1, CCNL1, CD69, CDC5L, CDKL1,
CEACAM22P, CEP112, CFAP97D1, CH17-125A10.1, CHRNB4, CHST12, CHST5, CIDEB, CMB9-22P13.1, CNKSR3, CNOT2, COA5, COG2, COG8, COLEC11, CSTL1, CTC-281F24.3, CTC1, CTD-2521M24.4, CTD-2587H24.1, CTD-2651B20.4, CYSLTR1, DACT3, DDX25, DEPDC4,
DISP2, DUSP18, DUSP28, DZANK1, EFCAB11, EFCAB12, FAAP24, FAM153B, FAM184B, FAM197Y2, FAM221A, FAM228B, FBXL18, FBXO27, FCGR2A, FDPSP3, FOXL2NB, GBP1P1, GEMIN6, GLULP4, GNB1L, GNRHR2, GPLD1, GPR15LG, GTF2IRD2,
GVQW1, H2BC26, H2BC6, HDDC3, HERC2P5, HERC2P8, HERC6, HES7, HLA-DQB2, HMGB1P39, HNRNPA1P54, HOXB2, HRH4, HSP90AB7P, HYKK, IDO2, IGFL2, IGLV5-52, IHO1, IZUMO2, KCNE4, KCNMB4, KCTD19, KIF6, KIN,
KIR3DX1, KIRREL3, KLRD1, KSR2, LINC02210, LRCH3, LRMDA, LYPD5, LYRM4, MCF2L2, MGAT4C, MGC2752, MRPS17P1, MTBP, MTHFD2P1, MTND2P23, MTND4P30, MTO1, MYCBPAP, MYO3B, NDUFB4P11, NDUFV3, NEK5, NEK8, NPFFR1,
NUGGC, ODF2L, OLA1P3, ONECUT3, OR7D2, OR7E94P, OVCH1, PCDHB1, PCDHGA1, PDCD6IPP2, PDE11A, PDZD7, PGBD4, PLCD4, PLEKHD1, POLR3A, PPIAL4F, PPIL6, PPP1R26P4, PPP3CC, PPP5D1P, PRR19, PRR34, PTPN7, PXMP4,
RAD51D, RBM15, RBM7, REM2, RIC3, RILPL1, RNF122, RP1-296G17.3, RP1-34L19.1, RP11-111M22.2, RP11-115A14.1, RP11-15G8.1, RP11-173G21.1, RP11-208P4.1, RP11-231P20.2, RP11-24M17.3, RP11-266I3.1, RP11-274B21.3, RP11-281J9.1, RP11-307A17.2, RP11-339B9.1, RP11-449L13.2, RP11-467N20.7, RP11-484L7.1, RP11-551L14.4,
RP11-566K19.12, RP11-570L14.1, RP11-586D19.1, RP11-597D13.7, RP11-606P2.1, RP11-613F7.1, RP11-685B14.3, RP11-693N9.2, RP11-804M7.1, RP11-99A14.1, RP1L1, RP3-499B10.3, RP5-1000K24.2, RPL4P1, RPS6KA5, RPSAP36, RSKR, RUNX2, S1PR3, SCAF8, SCLY, SEPTIN14, SERF1A, SHOX, SIGLEC11,
SLC24A4, SLC25A16, SLC25A52, SLC26A8, SLC35E3, SLC38A6, SLC4A8, SLC9A4, SLITRK5, SPATA17, SPIRE2, SPMIP8, SPRYD4, SUZ12P1, TBC1D8B, TFAP4, TLCD2, TM2D3, TMC7, TMEM116, TMEM17, TMEM192, TMEM213, TMPRSS3, TRGV10,
TRIM41, TRIM72, TRIM73, TRMT112P3, TRMT44, TSLIG3C, TSNAX, TSPAN10, TUBA3E, UNC13C, USP8, WDPCP, WDR31, WDR97, WFDC11, WTIP, XKR9, YIPF4, ZBTB8A, ZBTB8B, ZC3H8, ZNF26, ZNF264, ZNF268, ZNF283,
ZNF321P, ZNF333, ZNF347, ZNF382, ZNF383, ZNF408, ZNF442, ZNF506, ZNF527, ZNF556, ZNF620, ZNF665, ZNF688, ZNF70, ZNF713, ZNF716, ZNF75A, ZNF774, ZNF793, ZNF8, ZNF835, ZNF891, ZSCAN2, ZSCAN5A

Gene list: ZNF546 human tf ARCHS4 coexpression
